acetyl-CoA transmembrane transporter activity
Mus musculus, Gene Ontology annotations

Enables the transfer of acetyl-CoA from one side of a membrane to the other. Acetyl-CoA is a derivative of coenzyme A in which the sulfhydryl group is acetylated; it is a metabolite derived from several pathways (e.g. glycolysis, fatty acid oxidation, amino-acid catabolism) and is further metabolized by the tricarboxylic acid cycle. It is a key intermediate in lipid and terpenoid biosynthesis.

Identifier: GO:0008521
Parent terms: is a organophosphate ester transmembrane transporter activity; is a nucleobase-containing compound transmembrane transporter activity; is a sulfur compound transmembrane transporter activity
Aspect: molecular function
Evidence codes: IBA biological aspect of ancestor; IEA electronic annotation; IMP mutant phenotype; ISO sequence orthology; ISS sequence or structural similarity

Genes annotated directly (2):
- Slc25a47 (solute carrier family 25, member 47): enables, IMP PMID:36804859
- Slc33a1 (solute carrier family 33 (acetyl-CoA transporter), member 1): enables, IEA; ISS; IBA; ISO
